Gene list: Rhinovirus C protease 3C
Species: Homo sapiens
Database: Enrichr library Virus-Host PPI P-HIPSTer 2020
Set type: human proteins that interact, or are predicted to interact, with a virus or viral protein
Resource: http://phipster.org/

Genes (16):
ATM, BAG3, CD8A, CUL4B, EGFR, EP300, F2, GRB2, ITGA4, LILRB1, SRC, STAT1, STAT3, TARS1, TRIM28, XPO1
